GO term: somatic hypermutation of immunoglobulin genes
Species: Rattus norvegicus
Database: Gene Ontology annotations
Description: Mutations occurring somatically that result in amino acid changes in the rearranged V regions of immunoglobulins.
Identifier: GO:0016446
Synonyms: somatic hypermutation of antibody genes
Parent terms: is a somatic diversification of immune receptors via somatic mutation; is a somatic diversification of immunoglobulins
Aspect: biological process
Evidence codes: IBA biological aspect of ancestor; IEA electronic annotation; ISO sequence orthology; ISS sequence or structural similarity

Genes annotated directly (4):
- Aicda (activation-induced cytidine deaminase): involved in, ISO
- Pms2 (PMS1 homolog 2, mismatch repair system component): acts upstream of or within, ISO | involved in, IBA; ISO
- Mlh1 (mutL homolog 1): acts upstream of or within, ISO | involved in, IBA
- Hmces (5-hydroxymethylcytosine binding, ES cell specific): involved in, ISS; IBA; IEA; ISO

Genes annotated directly: involved in, IEA; ISO (4):
Rev1, Mcm3ap, Samhd1, Polq

Genes annotated directly: acts upstream of or within, ISO (7):
Exo1, Msh2, Msh6, Nuggc, Polb, Polm, Ung

Shown not to apply (2):
- Msh2 : acts upstream of or within, ISO
- Msh3 (mutS homolog 3): acts upstream of or within, ISO
